Organism: Homo sapiens
Source: KEA3, STRING.bind library
Content: physical partners from STRING

Interacting proteins (293):
A1BG-AS1, AARS1, AARS2, ACTR1A, AHI1, AJUBA, AKAP9, ALMS1, ANAPC1, ANAPC10, ANAPC11, ANAPC15, ANAPC16, ANAPC2, ANAPC4, ANAPC5, ANAPC7, AR, ATM, AURKA, AURKB, AURKC, B9D1, B9D2, BCCIP,
BCL2L1, BORA, BUB1, BUB1B, BUB3, C2CD3, CACUL1, CC2D2A, CCDC6, CCNA1, CCNA2, CCNB1, CCNB2, CCNB3, CCNC, CCND1, CCND2, CCND3, CCNE1, CCNE2, CCNH, CCNK, CCNL1, CCNL2, CCNQ,
CCNT1, CCNT2, CCNY, CCP110, CDC16, CDC20, CDC20B, CDC23, CDC26, CDC27, CDC45, CDC6, CDC7, CDK11A, CDK11B, CDK12, CDK13, CDK14, CDK2, CDK3, CDK4, CDK5, CDK5RAP2, CDK6, CDK7,
CDK8, CDK9, CDKN1A, CDKN1B, CDKN1C, CDKN2D, CDKN3, CENPA, CEP131, CEP135, CEP152, CEP162, CEP164, CEP192, CEP250, CEP290, CEP41, CEP43, CEP57, CEP63, CEP70, CEP72, CEP76, CEP78, CEP83,
CEP89, CEP97, CETN2, CKAP5, CKS1B, CKS2, CLASP1, CLIP4, CLSPN, CNPPD1, CNTRL, CPAP, CSNK1D, CSNK1E, CUL1, CUL3, DBF4, DBF4B, DCK, DCTN2, DCTN3, DYNC1H1, DYNC1I2, DYNLL1, E2F1,
E2F2, E2F3, E2F4, E2F5, E2F6, FANCC, FBF1, FLNA, FZR1, GADD45A, GADD45B, GADD45G, GIPC1, GIPC2, GIPC3, HAUS1, HAUS2, HAUS3, HAUS4, HAUS5, HAUS6, HAUS7, HAUS8, HMMR, HSP90AA1,
HSP90AB1, IFT25, IQCB1, KATNAL1, KCTD12, KIF11, KIF24, KIF2A, KIF2C, LONRF2, MAD2L1, MAPK7, MAPRE1, MARK4, MCM10, MCM2, MCM3, MCM4, MCM5, MCM6, MCM7, MCM8, MCM9, MCMDC2, MKS1,
MRE11, MYC, MZT1, MZT2A, MZT2B, NDE1, NEDD1, NEK2, NFKB1, NFYB, NINL, NME7, NPHP1, NPHP4, NUMA1, ODF2, OFD1, ORC1, ORC2, ORC3, ORC4, ORC5, ORC6, PAFAH1B1, PCM1,
PCNA, PCNT, PIDD1, PKMYT1, PLK1, PLK2, PLK3, PLK4, PPP1R13L, PPP2R1A, PRKAA1, PRKAA2, PRKACA, PRKAR2B, PRMT5, PSMC4, PSMD6, PTCH1, PTPN1, RAB11A, RAB3IL1, RAB3IP, RALBP1, RB1, RBL1,
RBL2, RGCC, RPA1, RPA2, RPA3, RPA4, RPGRIP1L, RPS27A, RPS3, SCLT1, SDCCAG8, SFI1, SFN, SHH, SKP1, SKP2, SPDYA, SPDYC, SPDYE1, SPDYE2, SPDYE2B, SPDYE3, SPDYE4, SPDYE5, SPDYE6,
SSNA1, STN1, TCTN1, TCTN2, TCTN3, TEN1-CDK3, TEX14, TMEM216, TMEM67, TONSL, TP53, TPX2, TRAP1, TTBK1, TTBK2, TUBA1A, TUBA4A, TUBB, TUBB4A, TUBB4B, TUBG1, TUBG2, TUBGCP2, TUBGCP3, TUBGCP4,
TUBGCP5, TUBGCP6, UBA52, UBB, UBC, UBE2C, UBE2D1, UBE2D2, UBE2D3, UBE2D4, UBE2E1, UBE2E2, UBE2E3, UBE2T, UIMC1, WDR38, YWHAE, YWHAG

Kinase: CDK1 (cyclin dependent kinase 1)
